Compound: TOPOTECAN HYDROCHLORIDE
Species: Homo sapiens
Database: DSigDB
Evidence: approved drug, ChEMBL activity

Targets (8):
- USP1 (ubiquitin specific peptidase 1): Potency 79432.8 nM
- NFE2L2 (NFE2 like bZIP transcription factor 2): Potency 2310.9 nM
- HBB (hemoglobin subunit beta): Potency 12589.3 nM
- PAX8 (paired box 8): AC50 260.0 nM
- TSG101 (tumor susceptibility 101): Potency 6506.4 nM
- IDH1 (isocitrate dehydrogenase (NADP(+)) 1): Potency 1158.2 nM
- KMT2A (lysine methyltransferase 2A): Potency 44668.4 nM
- HIF1A (hypoxia inducible factor 1 subunit alpha): Potency 251.2 nM
